Organism: Homo sapiens
Source: Harmonizome dataset TISSUES Text-mining Tissue Protein Expression Evidence Scores
Set type: tissue
Association: protein-tissue associations from automated text-mining of biomedical literature
Measurement: association by text-mining

Genes (38):
- TIMP2 (TIMP metallopeptidase inhibitor 2)
- FGF2 (fibroblast growth factor 2)
- ZKSCAN7 (zinc finger with KRAB and SCAN domains 7)
- RIGI (RNA sensor RIG-I)
- IL6 (interleukin 6)
- CTNNB1 (catenin beta 1)
- IL6ST (interleukin 6 cytokine family signal transducer)
- CDK4 (cyclin dependent kinase 4)
- VEGFD (vascular endothelial growth factor D)
- EDN3 (endothelin 3)
- SSTR3 (somatostatin receptor 3)
- TLR3 (toll like receptor 3)
- TAT (tyrosine aminotransferase)
- VEGFA (vascular endothelial growth factor A)
- MDM2 (MDM2 proto-oncogene)
- SLC35B2 (solute carrier family 35 member B2)
- TIMP1 (TIMP metallopeptidase inhibitor 1)
- RARB (retinoic acid receptor beta)
- RNASE2 (ribonuclease A family member 2)
- MT3 (metallothionein 3)
- RNASEH2A (ribonuclease H2 subunit A)
- CDK2 (cyclin dependent kinase 2)
- SELE (selectin E)
- F8 (coagulation factor VIII)
- KDR (kinase insert domain receptor)
- MMP2 (matrix metallopeptidase 2)
- IGF1 (insulin like growth factor 1)
- EDN1 (endothelin 1)
- OXTR (oxytocin receptor)
- PXN (paxillin)
- VEGFC (vascular endothelial growth factor C)
- MMP7 (matrix metallopeptidase 7)
- IGF1R (insulin like growth factor 1 receptor)
- EPAS1 (endothelial PAS domain protein 1)
- WT1 (WT1 transcription factor)
- CTSD (cathepsin D)
- HIF1A (hypoxia inducible factor 1 subunit alpha)
- CASP3 (caspase 3)

Set: kaposi's sarcoma cell
A multicentric, malignant neoplastic vascular proliferation characterized by bluish-red cutaneous nodules, usually on the legs, toes, or feet, that slowly increase in size and number and spread to more proximal sites. The tumors have endothelium-lined channels and vascular spaces mixed with aggregates of spindle-shaped cells; they may remain confined to skin and subcutaneous tissue, but widespread visceral involvement may occur. (BRENDA Tissue and Enzyme Source Ontology, BTO_0002071)
